# ash1 (absent, small, or homeotic discs 1)

Organism: Drosophila melanogaster
Source: TransmiR v3, ChIP-seq

Level 1: binding at a predicted promoter (146):
dme-mir-999, dme-mir-9380, dme-mir-9b, dme-mir-310, dme-mir-4987, dme-mir-193, dme-mir-1010, dme-mir-190, dme-mir-281-1, dme-mir-1006, dme-mir-4942, dme-mir-954, dme-mir-4948, dme-mir-2494, dme-mir-9383, dme-mir-iab-4, dme-mir-277, dme-mir-276a, dme-mir-4963, dme-mir-4970, dme-mir-4918, dme-mir-2279, dme-mir-965, dme-mir-9374, dme-mir-4914,
dme-mir-11182, dme-mir-9377, dme-mir-992, dme-mir-4957, dme-mir-1009, dme-mir-4960, dme-mir-2498, dme-mir-995, dme-mir-9372, dme-mir-998, dme-mir-4969, dme-mir-4945, dme-mir-92b, dme-mir-9371, dme-mir-2a-1, dme-mir-79, dme-mir-303, dme-mir-4967, dme-mir-2b-2, dme-mir-4974, dme-mir-2492, dme-mir-4985, dme-mir-4978, dme-mir-4968, dme-mir-1016,
dme-mir-9c, dme-mir-1005, dme-mir-100, dme-mir-4943, dme-mir-4953, dme-mir-966, dme-mir-2501, dme-mir-1013, dme-mir-283, dme-mir-4910, dme-mir-4912, dme-mir-967, dme-mir-10404, dme-mir-3643, dme-mir-4949, dme-mir-970, dme-mir-13b-2, dme-let-7, dme-mir-317, dme-mir-2a-2, dme-mir-12, dme-mir-14, dme-mir-2283, dme-mir-4965, dme-mir-4944,
dme-mir-4954, dme-mir-375, dme-mir-4980, dme-mir-4913, dme-mir-1003, dme-mir-3641, dme-mir-92a, dme-mir-10, dme-mir-9373, dme-mir-4984, dme-mir-9384, dme-mir-2489, dme-mir-9379, dme-mir-2282, dme-mir-11, dme-mir-2496, dme-mir-312, dme-mir-31a, dme-mir-252, dme-mir-4983, dme-mir-4919, dme-mir-1012, dme-mir-4911, dme-mir-4964, dme-mir-2281,
dme-mir-7, dme-mir-980, dme-mir-982, dme-mir-125, dme-mir-34, dme-mir-2500, dme-mir-33, dme-mir-281-2, dme-mir-307a, dme-mir-282, dme-mir-2493, dme-mir-87, dme-mir-313, dme-mir-318, dme-mir-9382, dme-mir-988, dme-mir-9370, dme-mir-2497, dme-mir-4940, dme-mir-2b-1, dme-mir-3642, dme-mir-4952, dme-mir-278, dme-mir-3644, dme-mir-991,
dme-mir-4951, dme-mir-4977, dme-mir-304, dme-mir-8, dme-mir-184, dme-mir-308, dme-mir-1001, dme-mir-2495, dme-bantam, dme-mir-4975, dme-mir-4956, dme-mir-311, dme-mir-4962, dme-mir-9375, dme-mir-4958, dme-mir-4971, dme-mir-994, dme-mir-3645, dme-mir-306, dme-mir-1015, dme-mir-4972
